# NCIH1666

Organism: Homo sapiens
Source: Harmonizome dataset CCLE Cell Line Gene Mutation Profiles
Set type: cell line
Association: gene-cell line associations by mutation of gene in cell line
Measurement: gene mutation by hybrid capture sequencing

disease: adenocarcinoma; bronchoalveolar carcinoma (lung primary) (Cell Line Ontology, CLO_0008009)

Genes (94):
TRPS1, FGFR4, DAB1, PCM1, ALPK2, AKAP12, ILK, TTBK1, HIF1A, HNF1A, MLLT3, NFIA, PIK3C2G, CDK6, SLC6A8, CREB3L2, FGFR3, RPS6KB1, TGFB2, BMP4, GRIA3, EPHB1, NPR1, DST, PDE4DIP,
RPS6KL1, BRAF, VEGFC, MECOM, FMN2, EPHA3, EPHA6, SMG1, TTN, CLTCL1, NR1H2, GLYATL2, PDGFRB, RECQL4, BCR, FLI1, MAP3K20, PRKAR1A, CDK10, RICTOR, PRKCA, KCNH2, GRIN2B, DDR2, NFKB1,
DACH1, ITPR2, MARK4, CDK11B, COQ8A, TCF21, AKAP9, STK32A, NCAM1, MCM3AP-AS1, AURKC, TNKS2, FLT4, ADAM28, BTK, MAML3, SPEN, NEK3, AAK1, TOP2B, TEC, ADCK1, TRIM33, APAF1, MAP3K1,
MKRN3, CSMD3, CEP43, EPHA5, CYP1B1, MYH9, MLLT6, MUSK, NEK10, ROCK1, COL3A1, MYLK, TMEM123, INHBA, PGR, TP63, ATM, RGL3, ADGRG4
